Organism: Homo sapiens
Source: Enrichr library Enrichr Libraries Most Popular Genes
Set type: genes that appear most often in gene set libraries or data types
Resource: http://amp.pharm.mssm.edu/Enrichr

Genes (105):
- ABHD2 (abhydrolase domain containing 2, acylglycerol lipase)
- ACTB (actin beta)
- ARID1A (AT-rich interaction domain 1A)
- ARID5B (AT-rich interaction domain 5B)
- ASXL1 (ASXL transcriptional regulator 1)
- BANP (BTG3 associated nuclear protein)
- BCL11A (BCL11 transcription factor A)
- BRD2 (bromodomain containing 2)
- CALM1 (calmodulin 1)
- CALM2 (calmodulin 2)
- CDKN1A (cyclin dependent kinase inhibitor 1A)
- CHD2 (chromodomain helicase DNA binding protein 2)
- CHD9 (chromodomain helicase DNA binding protein 9)
- CITED2 (Cbp/p300 interacting transactivator with ED-rich tail 2)
- CLTC (clathrin heavy chain)
- DDIT4 (DNA damage inducible transcript 4)
- DHRS3 (dehydrogenase/reductase 3)
- DIDO1 (death inducer-obliterator 1)
- DNAJB6 (DnaJ heat shock protein family (Hsp40) member B6)
- DUSP1 (dual specificity phosphatase 1)
- DUSP6 (dual specificity phosphatase 6)
- EDN1 (endothelin 1)
- EFNA5 (ephrin A5)
- ELMO1 (engulfment and cell motility 1)
- ENC1 (ectodermal-neural cortex 1)
- EPHA4 (EPH receptor A4)
- EXT1 (exostosin glycosyltransferase 1)
- FOS (Fos proto-oncogene, AP-1 transcription factor subunit)
- GADD45A (growth arrest and DNA damage inducible alpha)
- GADD45G (growth arrest and DNA damage inducible gamma)
- GATA6 (GATA binding protein 6)
- GCNT2 (glucosaminyl (N-acetyl) transferase 2 (I blood group))
- HES1 (hes family bHLH transcription factor 1)
- ID1 (inhibitor of DNA binding 1)
- ID2 (inhibitor of DNA binding 2)
- ID3 (inhibitor of DNA binding 3)
- IER2 (immediate early response 2)
- JARID2 (jumonji and AT-rich interaction domain containing 2)
- JUN (Jun proto-oncogene, AP-1 transcription factor subunit)
- JUNB (JunB proto-oncogene, AP-1 transcription factor subunit)
- KAT7 (lysine acetyltransferase 7)
- KLF6 (KLF transcription factor 6)
- KLF9 (KLF transcription factor 9)
- LEF1 (lymphoid enhancer binding factor 1)
- LMX1B (LIM homeobox transcription factor 1 beta)
- LPP (LIM domain containing preferred translocation partner in lipoma)
- MAX (MYC associated transcriptional regulator X)
- MCL1 (MCL1 apoptosis regulator, BCL2 family member)
- MEF2D (myocyte enhancer factor 2D)
- MEIS1 (Meis homeobox 1)
- MLLT6 (MLLT6, PHD finger containing)
- MNT (MAX network transcriptional repressor)
- MSH6 (mutS homolog 6)
- MTSS1 (MTSS I-BAR domain containing 1)
- MTUS1 (microtubule associated scaffold protein 1)
- MYC (MYC proto-oncogene, bHLH transcription factor)
- MYCN (MYCN proto-oncogene, bHLH transcription factor)
- NFIA (nuclear factor I A)
- NFIB (nuclear factor I B)
- NOCT (nocturnin)
- NR2F2 (nuclear receptor subfamily 2 group F member 2)
- NRP2 (neuropilin 2)
- PAX6 (paired box 6)
- PHF12 (PHD finger protein 12)
- PIM1 (Pim-1 proto-oncogene, serine/threonine kinase)
- PKM (pyruvate kinase M1/2)
- PLEKHG3 (pleckstrin homology and RhoGEF domain containing G3)
- PPP1R15B (protein phosphatase 1 regulatory subunit 15B)
- PRKAG2 (protein kinase AMP-activated non-catalytic subunit gamma 2)
- PRKCE (protein kinase C epsilon)
- PTCH1 (patched 1)
- PTMA (prothymosin alpha)
- RHOF (ras homolog family member F, filopodia associated)
- RREB1 (ras responsive element binding protein 1)
- RTN4 (reticulon 4)
- RUNX1 (RUNX family transcription factor 1)
- RYBP (RING1 and YY1 binding protein)
- SEMA6A (semaphorin 6A)
- SERTAD2 (SERTA domain containing 2)
- SLC38A2 (solute carrier family 38 member 2)
- SLC3A2 (solute carrier family 3 member 2)
- SMAD6 (SMAD family member 6)
- SMAD7 (SMAD family member 7)
- SMARCA2 (SWI/SNF related BAF chromatin remodeling complex subunit ATPase 2)
- SOCS3 (suppressor of cytokine signaling 3)
- SPRED1 (sprouty related EVH1 domain containing 1)
- SPRED2 (sprouty related EVH1 domain containing 2)
- SPRY2 (sprouty RTK signaling antagonist 2)
- ST3GAL1 (ST3 beta-galactoside alpha-2,3-sialyltransferase 1)
- STAT3 (signal transducer and activator of transcription 3)
- SULF2 (sulfatase 2)
- TBC1D1 (TBC1 domain family member 1)
- TBL1XR1 (TBL1X/Y related 1)
- TBX3 (T-box transcription factor 3)
- TLE3 (TLE family member 3, transcriptional corepressor)
- TLE4 (TLE family member 4, transcriptional corepressor)
- TRIB1 (tribbles pseudokinase 1)
- TRIM8 (tripartite motif containing 8)
- UBB (ubiquitin B)
- UBC (ubiquitin C)
- UCK2 (uridine-cytidine kinase 2)
- WEE1 (WEE1 G2 checkpoint kinase)
- YWHAG (tyrosine 3-monooxygenase/tryptophan 5-monooxygenase activation protein gamma)
- ZFP36L1 (ZFP36 like 1 zinc finger CCCH-type)
- ZFPM1 (zinc finger protein, FOG family member 1)

Gene list: ChEA 2013
